Organism: Rattus norvegicus
Source: Gene Ontology annotations
Aspect: biological process
Evidence codes: IBA biological aspect of ancestor; IEA electronic annotation; ISO sequence orthology; ISS sequence or structural similarity

Genes annotated directly (14):
- Mef2c (myocyte enhancer factor 2C): involved in, ISS; ISO
- Btk (Bruton tyrosine kinase): involved in, IBA; IEA; ISO
- Blnk (B-cell linker): involved in, IBA; ISO
- Bmx (BMX non-receptor tyrosine kinase): involved in, IBA
- Lime1 (Lck interacting transmembrane adaptor 1): acts upstream of or within, ISO | involved in, IEA
- Bcar1 (BCAR1 scaffold protein, Cas family member): involved in, ISS; ISO
- Lck (LCK proto-oncogene, Src family tyrosine kinase): acts upstream of or within, ISO | involved in, IBA
- Syk (spleen associated tyrosine kinase): acts upstream of or within, ISO | involved in, ISS; IBA; ISO
- Ctla4 (cytotoxic T-lymphocyte-associated protein 4): involved in, IBA; IEA; ISO
- Ptprc (protein tyrosine phosphatase, receptor type, C): acts upstream of or within, ISO | involved in, ISS; ISO
- Itk (IL2-inducible T-cell kinase): involved in, IBA
- Lat2 (linker for activation of T cells family, member 2): involved in, IBA; ISO
- Sh2b2 (SH2B adaptor protein 2): involved in, IBA; ISO
- Prkcb (protein kinase C, beta): involved in, ISS; ISO

Genes annotated directly: involved in, ISO (10):
Vav3, Nfkb1, Rftn1, Plcg2, Nfkbia, Grb2, Mnda, Bcl2, Nckap1l, Shc1

Genes annotated directly: involved in, IEA; ISO (9):
Nfkbiz Tec Nfatc2 Sos1 Cd38 Ms4a1 Plekha1 Blk Klhl6

Genes annotated directly: acts upstream of or within, ISO | involved in, IBA; ISO (4):
- Cd19 (CD19 molecule)
- Cd79a (CD79a molecule)
- Cd79b (CD79b molecule)
- Nfam1 (NFAT activating protein with ITAM motif 1)

Genes annotated directly: acts upstream of or within, ISO (4):
- Abl1 (ABL proto-oncogene 1, non-receptor tyrosine kinase)
- Lyn (LYN proto-oncogene, Src family tyrosine kinase)
- Mapk1 (mitogen activated protein kinase 1)
- Ptpn6 (protein tyrosine phosphatase, non-receptor type 6)

Further genes annotated to more specific terms (1):
- Bax (BCL2 associated X, apoptosis regulator)

GO term: B cell receptor signaling pathway
The series of molecular signals initiated by the cross-linking of an antigen receptor on a B cell.
Identifier: GO:0050853
Synonyms: B cell receptor signalling pathway; B lymphocyte receptor signaling pathway; B lymphocyte receptor signalling pathway; B-cell receptor signaling pathway; B-cell receptor signalling pathway; B-lymphocyte receptor signaling pathway
Parent terms: is a antigen receptor-mediated signaling pathway
Child terms with annotated genes: B cell receptor apoptotic signaling pathway (2)
